Relations of Homo sapiens RPS6KC1 in MSigDB transcription factor motif sets, through Pathway Commons

RPS6KC1 has its expression controlled by ELK1.